Cell type: Fibroblast, Muscle, Breast Cancer
Species: Homo sapiens
Database: CellMarker 2.0
Cell Ontology: CL:0000057
Papers: Differential Survival and Therapy Benefit of Patients with Breast Cancer Are Characterized by Distinct Epithelial and Immune Cell Microenvironments. Clinical cancer research : an official journal of the American Association for 2021 (PMID 34965952)
Tissue: Muscle
Condition: Breast Cancer

Marker genes (7):
- VIM (vimentin): review (PMID 34965952)
- CXCL12 (C-X-C motif chemokine ligand 12): review (PMID 34965952)
- SERPINE2 (serpin family E member 2): reported as PN1; review (PMID 34965952)
- COL1A1 (collagen type I alpha 1 chain): review (PMID 34965952)
- SPARC (secreted protein acidic and cysteine rich): review (PMID 34965952)
- POSTN (periostin): review (PMID 34965952)
- MMP11 (matrix metallopeptidase 11): review (PMID 34965952)
